Epomophorus wahlbergi: curated Gene Ontology annotations
Source: UniProt-GOA
Evidence codes: ISS sequence or structural similarity

mitochondrial inner membrane (cellular component, GO:0005743)
- MT-CYB (Cytochrome b): located in, ISS
